Organism: Mus musculus
Source: miEAA, miRWalk GO mature

microRNAs (8):
- mmu-let-7b-5p
- mmu-miR-106a-5p
- mmu-miR-106b-5p
- mmu-miR-142a-3p
- mmu-miR-17-5p
- mmu-miR-20a-5p
- mmu-miR-223-3p
- mmu-miR-93-5p

microRNA set: GO0006953 acute phase response
